microRNA set: PAX9
Species: Homo sapiens
Database: miEAA, NPInter mature

microRNAs (13):
- hsa-miR-103a-2-5p
- hsa-miR-15b-5p
- hsa-miR-16-1-3p
- hsa-miR-184
- hsa-miR-195-3p
- hsa-miR-28-3p
- hsa-miR-3139
- hsa-miR-370-3p
- hsa-miR-410-3p
- hsa-miR-424-5p
- hsa-miR-497-3p
- hsa-miR-503-3p
- hsa-miR-708-3p
